Organism: Mus musculus
Source: miEAA, GO Annotations indirect mature

microRNAs (5):
- mmu-miR-150-5p
- mmu-miR-30e-5p
- mmu-miR-338-3p
- mmu-miR-29a-3p
- mmu-miR-5107-5p

microRNA set: nuclear-transcribed mRNA catabolic process, deadenylation-independent decay (GO:0031086)
